Relations of Homo sapiens KRT24 in curated interaction databases, through Pathway Commons

KRT24 interacts with AARD (IntAct/BioGRID) [PMID 32296183]; ABI2 (IntAct/BioGRID) [PMID 32296183]; ABI3 (IntAct/BioGRID) [PMID 32296183]; AIRIM (IntAct/BioGRID) [PMID 32296183]; AMOT (BioGRID) [PMID 32296183]; BFSP2 (IntAct/BioGRID) [PMID 32296183]; C1orf216 (IntAct/BioGRID) [PMID 32296183]; CCDC146 (IntAct/BioGRID) [PMID 32296183]; CCHCR1 (IntAct/BioGRID) [PMID 32296183]; COPS5 (IntAct/BioGRID) [PMID 21145461]; COPS6 (IntAct/BioGRID) [PMID 21145461]; CRK (BioGRID) [PMID 19380743]; CUL1 (IntAct/BioGRID) [PMID 21145461]; CUL2 (IntAct/BioGRID) [PMID 21145461]; CUL3 (IntAct/BioGRID) [PMID 21145461]; CUL4A (IntAct/BioGRID) [PMID 21145461]; CUL4B (IntAct/BioGRID) [PMID 21145461]; CUL5 (IntAct/BioGRID) [PMID 21145461]; DCUN1D1 (IntAct/BioGRID) [PMID 21145461]; ESR2 (IntAct) [PMID 25604459]; GABARAP (IntAct) [PMID 20562859]; GABARAPL1 (IntAct) [PMID 20562859]; GABARAPL2 (IntAct) [PMID 20562859]; HDAC6 (BioGRID) [PMID 35676659]; HEXIM1 (BioGRID) [PMID 29845934].
KRT24 interacts with HGS (IntAct/BioGRID) [PMID 32296183]; KRT1 (IntAct/BioGRID) [PMID 32296183]; KRT20 (IntAct/BioGRID) [PMID 32296183]; KRT3 (IntAct/BioGRID) [PMID 32296183]; KRT4 (IntAct/BioGRID) [PMID 32296183]; KRT5 (IntAct/BioGRID) [PMID 32296183]; KRT6C (IntAct/BioGRID) [PMID 32296183]; KRT71 (IntAct/BioGRID) [PMID 32296183]; KRT72 (IntAct/BioGRID) [PMID 32296183]; KRT75 (IntAct/BioGRID) [PMID 32296183]; KRT79 (IntAct/BioGRID) [PMID 32296183]; KRT8 (IntAct/BioGRID) [PMID 32296183]; KRT80 (IntAct/BioGRID) [PMID 32296183]; MAP1LC3A (IntAct) [PMID 20562859]; MAP1LC3B (IntAct) [PMID 20562859]; NEDD8 (IntAct/BioGRID) [PMID 21145461]; ODAD3 (IntAct/BioGRID) [PMID 32296183]; PCM1 (IntAct/BioGRID) [PMID 27107012]; PRPH (IntAct/BioGRID) [PMID 32296183]; RCOR3 (IntAct/BioGRID) [PMID 32296183]; RET (BioGRID) [PMID 27107012]; SGF29 (IntAct/BioGRID) [PMID 32296183]; SNAPIN (IntAct/BioGRID) [PMID 32296183]; TCHP (IntAct/BioGRID) [PMID 32296183]; TRIML2 (IntAct/BioGRID) [PMID 32296183].
KRT24 interacts with TSGA10IP (IntAct/BioGRID) [PMID 32296183]; TXLNA (IntAct/BioGRID) [PMID 32296183].